Set: MOVEMENT DISEASE
Species: Homo sapiens
Database: Enrichr library Jensen DISEASES Experimental 2025
Set type: genes associated with a disease
Resource: http://diseases.jensenlab.org/

Genes (9):
- CTNNA3 (catenin alpha 3)
- CYTL1 (cytokine like 1)
- DHX15 (DEAH-box helicase 15)
- LINGO1 (leucine rich repeat and Ig domain containing 1)
- LRRTM3 (leucine rich repeat transmembrane neuronal 3)
- NAT2 (N-acetyltransferase 2)
- PPARGC1A (PPARG coactivator 1 alpha)
- PSD3 (pleckstrin and Sec7 domain containing 3)
- STK32B (serine/threonine kinase 32B)
